Organism: Mus musculus
Source: miEAA, miRTarBase mature

microRNAs (1):
- mmu-miR-136-5p

microRNA set: Bcorl1
